# iron ion binding

Organism: Rattus norvegicus
Source: Gene Ontology annotations
Aspect: molecular function
Evidence codes: IBA biological aspect of ancestor; IDA direct assay; IEA electronic annotation; ISO sequence orthology; ISS sequence or structural similarity

Binding to an iron (Fe) ion.

Genes annotated directly (13):
- Aox2 (aldehyde oxidase 2): enables, IEA; ISS
- Aox3 (aldehyde oxidase 3): enables, IEA; ISS
- Aox4 (aldehyde oxidase 4): enables, IEA; ISS
- Calr (calreticulin): enables, IDA PMID:8500729
- Dpyd (dihydropyrimidine dehydrogenase): enables, IDA PMID:7451435
- Ftl1 (ferritin light chain 1): enables, ISS; ISO
- Haao (3-hydroxyanthranilate 3,4-dioxygenase): enables, IDA PMID:2940338; IDA PMID:3112306; IDA PMID:9870556; IEA
- Hpd (4-hydroxyphenylpyruvate dioxygenase): enables, IDA PMID:15301540
- LOC100360087 (ferritin light chain 1-like): enables, ISS; ISO
- Pah (phenylalanine hydroxylase): enables, IDA PMID:10331871; IEA
- Rplp2 (ribosomal protein lateral stalk subunit P2): enables, IDA PMID:1524426
- Scd (stearoyl-CoA desaturase): enables, IDA PMID:2892838; IBA; ISO
- Slc11a2 (solute carrier family 11 member 2): enables, IDA PMID:9242408

Genes annotated directly: enables, IEA (142):
Cyp2c13, Tbxas1, Cyp2f4, Alox12, Cyp21a1, Cyp1a2, Egln1, Alox12e, Cyp3a18, Cyp4a2, Cyp26b1, LOC100911718, Cyp2b21, Cyp2b2, Plod1, Cyp11b2, Egln3, Cyp2j10, Cyp17a1, LOC120098584, Th, Cdkal1, Cyp19a1, Cyp4a2l1, Cyp4f40,
Cyp2c55, Hba-a2, Alkbh2, Cyp7b1, Plod2, Cyp4f39, Ppef1, Tmlhe, Cyp3a62, Cyp2j3, Cyp2d2, Hbq1b, Cyp4a1, Iscu, Msmo1, Cyp24a1, Xdh, Cyp2c7, Cyp2a1, Cyp2c23, LOC100912642, Cyp26c1, Ptgis, Cyp2d5, Cyp4x1,
Cyp2b12, Cyp11a1, Cyp46a1, AABR07004560.1, Cyp11b3, Cyp2a3, Cyp8b1, Cyp3a9, Cyp4a3, Cyp4f4, Cyp26a1, Cyp4v3, Cyp7a1, Tph1, P3h3, Alkbh6, Cyp2s1, P4ha2, Cyp27a1, Hbz, Cygb, Ogfod2, Ogfod3, P3h2, Cyp20a1,
Cyp4f37, Cyp39a1, Cyp4f1, Cyp2ab1, Cyp2c12, Sc5d, Cyp2c6v1l1, Cyp4f6, LOC103691092, Cyp2w1, Faxdc2, Cyp2b1, Cyp2b3, P4ha1, Cyp2d3, Cyp2d4, Cyp51, LOC134485234, Cyp2c11, LOC134483996, Miox, Tph2, Cyp1a1, Cyp4f17, P3h1,
Cyp3a23-3a1, Cyp27b1, Cyp2j4, LOC134484015, Cyp2c66, Cyb561, Alkbh1, Ogfod1, Cyp2u1, Cyp2e1, Ppef2, Cyp2j16, Cyp2g1, Egln2, Cyp2c6, Cyp3a73, Hba-a1, Cyp4f5, Cyp4a8, Cyp2c22, P4htm, Bbox1, AABR07054614.1, P4ha3, Cyp4f18,
Aloxe3, Cyp2b14, Adi1, Cyp4b1, Cyp2c24, Alox12b, Cyp1b1, Cyp2b15, Cyp2ac1, Cyp2d1, Cdo1, Cyp2c7l1, Cyp2t1, Ch25h, Cyp11b2l1, Cyp2a2, Cyp11b1

Genes annotated directly: enables, IEA; ISO (12):
- Ado (2-aminoethanethiol dioxygenase)
- Alkbh8 (alkB homolog 8, tRNA methyltransferase)
- Cyp2r1 (cytochrome P450, family 2, subfamily r, polypeptide 1)
- Cyp3a2 (cytochrome P450, family 3, subfamily a, polypeptide 2)
- Fech (ferrochelatase)
- Ftmt (ferritin mitochondrial)
- Kdm7a (lysine demethylase 7A)
- Meltf (melanotransferrin)
- Nfu1 (NFU1 iron-sulfur cluster scaffold)
- Phf2 (PHD finger protein 2)
- Plod3 (procollagen-lysine, 2-oxoglutarate 5-dioxygenase 3)
- Tyw5 (tRNA-yW synthesizing protein 5)

Genes annotated directly: enables, ISS; IEA; ISO (4):
Agmo, Dohh, Lcn2, Ppp1ca

Genes annotated directly: enables, ISO (11):
Aco2 Ciapin1 Ethe1 Fbxl5 Fth1 Jmjd6 Kdm3a Ltf Phf8 Riox1 Tet1

Genes annotated directly: enables, IBA (4):
- Scd2 (stearoyl-Coenzyme A desaturase 2)
- Scd3 (stearoyl-coenzyme A desaturase 3)
- Scd4 (stearoyl-coenzyme A desaturase 4)
- Isca2 (iron-sulfur cluster assembly 2)

Genes annotated directly: enables, IEA; ISS; ISO (4):
Alox15b Aox1 Alox5 Alox15

Shown not to apply (1):
- Inhca (inhibitor of carbonic anhydrase): enables, ISO

Further genes annotated to more specific terms (31):
LOC120102993, LOC120099305, Dnajc24, Tet2, Tf, Fthl17b, Fthl17fl, Rrm2, Ftl1l5, Ripor2, LOC100362384, Nt5e, Fth1l1, Phyh, Ftl1l2, Ftdc2, Fthl17a, ENSRNOG00000065765, 4933416E14Rikl, Fthl17cl1, Urod, Alkbh3, LOC108352322, Fto, Snca,
Fxn, Hif1an, Ftl1l7, RGD1560203, Ftl1l1, Acp5

Identifier: GO:0005506
Synonyms: iron binding
Parent terms: is a transition metal ion binding
Child terms with annotated genes: ferrous iron binding (42); ferric iron binding (28)
